HP_EPILEPTIC_SPASM
Homo sapiens, MSigDB 2026.2.Hs, Human Phenotype Ontology

Epileptic spasm. A sudden flexion, extension, or mixed extension-flexion of predominantly proximal and truncal muscles that is usually more sustained than a myoclonic movement but not as sustained as a tonic seizure. Limited forms may occur: Grimacing, head nodding, or subtle eye movements. Epileptic spasms frequently occur in clusters. Infantile spasms are the best known form, but spasms can occur at all ages [HPO_CONTRIBUTOR:jalbers, PMID:28276060]

Exact source: HP:0011097

Members (239):
ACBD6, ACTL6B, ADGRG1, AFG2A, AFG2B, AKT3, ALDH7A1, ALG13, ALG14, ALG2, AP2M1, APC2, ARFGEF1, ARID2, ARX, ASAH1, ASPA, ATAD1, ATP1A3, ATP2B1, ATP6V0A1, ATP6V0C, ATP6V1A, ATP7A, BAIAP2,
BTD, CACNA1B, CACNA1E, CAPRIN1, CASK, CDC40, CDH2, CDK19, CDKL5, CELF2, CEP85L, CHASERR, CHD2, CHD3, CLCN4, CNPY3, CNTNAP2, COX4I1, CPLX1, CRELD1, CTNNA2, CUL3, D2HGDH, DCX, DEPDC5,
DHX16, DHX37, DMXL2, DNM1, DOCK7, DOLK, DOT1L, DPAGT1, EEF1A2, EHMT1, EIF4A2, ELFN1, EPG5, ERCC5, ERMARD, FBLN1, FBXL4, FBXO28, FDXR, FH, GABBR2, GABRA3, GABRB3, GABRG2, GAD1,
GCDH, GCSH, GLUL, GNAO1, GNAQ, GNB1, GOLGA2, GRIK2, GRIN1, GRIN2A, GRIN2B, GRM7, GUF1, HCFC1, HDAC4, HIBCH, HK1, IARS2, IFNG, INPP4A, KCNA1, KCNB1, KCNC2, KCNH5, KCNQ2,
KCNQ5, KCNT1, KCNT2, KDM4B, KLHL20, LGI1, LONP1, MACF1, MAPK1, MDGA2, MDH2, MECP2, MFF, MGAT2, MMACHC, MSL2, MT-ATP6, MT-ND1, MT-ND2, MT-ND3, MT-ND4, MT-ND5, MT-ND6, MT-TK, MT-TL1,
MT-TV, MT-TW, MTOR, NACC1, NAXD, NCDN, NDUFAF8, NEDD4L, NEUROD2, NEXMIF, NGLY1, NPRL2, NPRL3, NSF, NTNG1, NTRK2, OTUD7A, PAFAH1B1, PCDH12, PDHA1, PHACTR1, PHGDH, PI4K2A, PI4KA, PIGA,
PIGP, PIGQ, PIK3CA, PLCB1, PLPBP, PNKP, POLR1A, PPFIBP1, PPIL1, PPP2R5C, PPP3CA, PRRT2, PRUNE1, PSAT1, PTPN23, PURA, RALGAPA1, RBSN, RHOBTB2, RNF13, RNU2-2, RNU4ATAC, RUSC2, SCN1A, SCN1B,
SCN2A, SCN3A, SCN8A, SEL1L, SEPSECS, SETBP1, SIK1, SLC12A5, SLC19A3, SLC1A2, SLC1A4, SLC25A10, SLC25A22, SLC2A1, SLC32A1, SLC35A2, SLC6A1, SMARCA2, SMC1A, SPOUT1, SPTAN1, SPTBN1, SRPX2, ST3GAL3, STAMBP,
STRADA, STXBP1, SUCLA2, SYNGAP1, SYNJ1, TANGO2, TBC1D24, TBCD, TBL1XR1, TIMM50, TMEM63B, TRA2B, TRAPPC12, TRIM8, TRPM3, TSC1, TSC2, TSEN15, TSEN2, TSEN34, TSEN54, TUBA1A, TUBA8, TUBB2A, TUBB2B,
TUBB3, TUBG1, UBA5, UBR5, UFC1, UFSP2, UGDH, UNC13A, VPS53, WDR45, WWOX, ZFHX3, ZNF526, ZNHIT3
